neuron projection terminus
Drosophila melanogaster, FlyBase phenotype annotations (phenotypic class, or the anatomical structure affected)

Genes whose perturbation gives this phenotype (1):
- cac (cacophony): cac<F> (adult stage, somatic clone) PMID:28742085
